immunodeficiency 121
Homo sapiens, Rat Genome Database disease ontology annotations

A severe combined immunodeficiency that is characterized by T-, B-, NK+/- severe combined immunodeficiency associated with failure to thrive, erythrodermia, diarrhea, and alopecia and that has material basis in heterozygous mutation in the PSMB10 gene on chromosome 16q22.

Identifier: DOID:0061087
Synonyms: IMD121; immunodeficiency 121 with autoinflammation
Parent terms: is a autosomal dominant disease; is a severe combined immunodeficiency
Evidence codes: IAGP association of genotype and phenotype

Genes annotated directly (1):
- PSMB10 (proteasome 20S subunit beta 10): IAGP from ClinVar; IAGP from OMIM; IAGP from ClinVar PMID:25741868
